# regulation of primary metabolic process

Organism: Homo sapiens
Source: Harmonizome dataset GO Biological Process Annotations 2025
Set type: biological process
Association: gene-biological process associations from curated gene annotations
Measurement: association by literature curation

Any process that modulates the frequency, rate or extent of the chemical reactions and pathways within a cell or an organism involving those compounds formed as a part of the normal anabolic and catabolic processes. These processes take place in most, if not all, cells of the organism. (Gene Ontology, GO_0080090)

Genes (114):
ABCA7, ADGRF1, ADGRF5, ADIPOR1, AFF2, AHNAK, AHNAK2, AKAP17A, ANGPTL8, APOE, ATXN7, ATXN7L3, BBS4, BRDT, C1QTNF2, CCNL1, CCNL2, CDK11A, CDK11B, CELF1, CERS2, CLK3, CLK4, CNDP1, COLEC11,
EDF1, ENY2, ESRP1, ESRP2, FAM50A, FASTK, FGFR4, FUS, GPS2, GRSF1, HNF1A, HNRNPA1, HNRNPF, HNRNPH1, HNRNPH2, HNRNPH3, HNRNPL, HNRNPLL, ID2, ILDR1, ILDR2, IRS2, KAT2A, KAT2B, KHDRBS1,
LACTB, LDLR, MACROH2A1, MBNL1, MBNL2, MBNL3, METTL4, MYOD1, NCOA2, NR1D1, NR1D2, OPA3, PLCG2, PLPP1, PM20D2, PQBP1, PRKRA, PRX, PSAPL1, PTBP1, PTBP2, PTBP3, RBM12, RBM12B, RBM20,
RBM38, RBMY1C, RNF213, RRP1B, RUBCNL, SERPINA3, SF3B3, SF3B5, SFTPA2, SGF29, SIRT6, SNRNP70, SON, SRRM4, SRSF1, SSH1, SUPT20H, SUPT3H, SUPT7L, TADA1, TADA2B, TADA3, TAF10, TAF12, TAF5L,
TAF6L, TAF9, TARBP2, TELO2, TM6SF2, TRA2B, TREM2, TRRAP, USP22, VPS35, ZC3H10, ZFP69, ZNF326, ZNF638

Link: http://amigo.geneontology.org/amigo/term/GO:0080090
